Organism: Mus musculus
Source: miEAA, TransmiR Transcription factors precursor

microRNAs (1):
- mmu-mir-6236

microRNA set: Mkl1
